glycerol-3-phosphate biosynthetic process
Rattus norvegicus, Gene Ontology annotations

The chemical reactions and pathways resulting in the formation of glycerol-3-phosphate, a phosphoric monoester of glycerol.

Identifier: GO:0046167
Synonyms: glycerol-3-phosphate anabolism; glycerol-3-phosphate biosynthesis; glycerol-3-phosphate formation; glycerol-3-phosphate synthesis
Parent terms: is a glycerol-3-phosphate metabolic process; is a organophosphate biosynthetic process; is a carbohydrate derivative biosynthetic process
Aspect: biological process
Evidence codes: IBA biological aspect of ancestor; IEA electronic annotation; ISO sequence orthology; ISS sequence or structural similarity

Genes annotated directly (5):
- Gykl1 (glycerol kinase-like 1): involved in, IBA
- Slc25a35 (solute carrier family 25, member 35): involved in, ISO
- Pck2 (phosphoenolpyruvate carboxykinase 2 (mitochondrial)): involved in, IEA; ISO
- Gk (glycerol kinase): involved in, ISS; IBA; ISO
- Gk5 (glycerol kinase 5): involved in, ISO
